Organism: Mus musculus
Source: Mouse Genome Informatics, Mammalian Phenotype annotations of single-gene genotypes

Genes whose perturbation gives this phenotype (4):
- Hr (Hr, lysine demethylase and nuclear receptor corepressor): Hr<ba>/Hr<ba>
- Nrg3 (neuregulin 3): Nrg3<ska>/Nrg3<ska> PMID:10723730
- Rxfp1 (relaxin/insulin-like family peptide receptor 1): Rxfp1<tm1Aia>/Rxfp1<tm1Aia> PMID:15256493
- tp (taupe): tp/tp

Phenotype: abnormal nipple development
an anomaly in the differentiation of the apex of the mammary gland on the integument surface into which the lactiferous ducts open
Identifier: MP:0009722
Synonyms: abnormal papilla mammae development; abnormal papilla of breast development; abnormal teat development; abnormal thele development; abnormal thelium development
Parent terms: is a abnormal mammary gland development
Child terms with annotated genes: ectopic nipples (1)
